immunodeficiency 106
Homo sapiens, Alliance of Genome Resources disease annotations

A primary immunodeficiency disease that is characterized by increased susceptibility to viral infections beginning in infancy or early childhood and that has material basis in homozygous or compound heterozygous mutation in the IFNAR1 gene on chromosome 21q22.

Identifier: DOID:0061075
Synonyms: IMD106; immunodeficiency 106, susceptibility to viral infections
Parent terms: is a autosomal recessive disease; is a primary immunodeficiency disease
Evidence codes: IAGP association of genotype and phenotype

Associated genes (1):
- IFNAR1 (interferon alpha and beta receptor subunit 1): implicated, IAGP
